GO term: regulation of long-term neuronal synaptic plasticity
Species: Gallus gallus
Database: Gene Ontology annotations
Description: A process that modulates long-term neuronal synaptic plasticity, the ability of neuronal synapses to change long-term as circumstances require. Long-term neuronal synaptic plasticity generally involves increase or decrease in actual synapse numbers.
Identifier: GO:0048169
Parent terms: is a regulation of neuronal synaptic plasticity
Child terms with annotated genes: positive regulation of long-term neuronal synaptic plasticity (3)
Aspect: biological process
Evidence codes: IEA electronic annotation

Genes annotated directly: involved in, IEA (4):
APP, NETO1, SYNGR1, SYNPO

Further genes annotated to more specific terms (3):
- FXR1 (FMR1 autosomal homolog 1)
- NEURL1 (neuralized E3 ubiquitin protein ligase 1)
- FMR1 (Fragile X messenger ribonucleoprotein 1)
